Gene list: 15307139-Table3a
Species: Homo sapiens
Database: Harmonizome dataset GeneSigDB Published Gene Signatures
Study: PMID:15307139
Link: http://genesigdb.org/genesigdb/signaturedetail.jsp?signatureId=15307139-Table3a
Set type: PubMedID
Association: gene-PubMedID associations by PubMedID of publication reporting gene signature
Measurement: association by data aggregation

Genes (16):
- BTG2 (BTG anti-proliferation factor 2)
- CDC37 (cell division cycle 37, HSP90 cochaperone)
- EIF3B (eukaryotic translation initiation factor 3 subunit B)
- ELF4 (E74 like ETS transcription factor 4)
- GSK3B (glycogen synthase kinase 3 beta)
- HDAC2 (histone deacetylase 2)
- IFI30 (IFI30 lysosomal thiol reductase)
- IRF6 (interferon regulatory factor 6)
- MADD (MAP kinase activating death domain)
- NTF3 (neurotrophin 3)
- NUMA1 (nuclear mitotic apparatus protein 1)
- PHB2 (prohibitin 2)
- PPP2R5A (protein phosphatase 2 regulatory subunit B'alpha)
- RHOB (ras homolog family member B)
- STAM (signal transducing adaptor molecule)
- WEE1 (WEE1 G2 checkpoint kinase)
